Organism: Homo sapiens
Source: DSigDB
Evidence: PubChem bioassay activity

Targets (1):
- EHMT2 (euchromatic histone lysine methyltransferase 2): Potency 5.6234 uM

Compound: mesoridazine
